PMC9385964-Table2.docx-0-ARAF ARAF
Homo sapiens, Enrichr library Rummagene kinases

Study: PMC9385964
Set type: gene sets mined from supplementary tables of open-access papers
Resource: https://rummagene.com/

Genes (9):
CIC, SMARCE1, BRCA2, JAK1, HDAC4, POLE, MDM4, ERBB2, TSC2
